microRNA: rno-miR-503-5p
Species: Rattus norvegicus
Database: miRDB v6.0
Method: targets predicted by MirTarget, scored from 50 to 100; a score above 80 is most likely real

Predicted targets, score 80 to 90 (27):
Bmpr1a Cacul1 Cdc14a Cdk8 Cmpk1 Crebrf Fry Irs2 Kcnq5 Map2k1 Mex3c N4bp1 Ncs1 P3h4 Pam Pigq Pip4p2 Polr3f Rapgef2 Reck Smad7 Smim48 Ube4b Wipi2 Wsb1
Ythdc1 Zfp367

Predicted targets, score 90 to 100 (8):
Ccnd1, Cyp26b1, Hoxd1, Kif1c, Pabir1, Pafah1b1, Pth, Vegfa
